Organism: Homo sapiens
Source: Enrichr library ENCODE Histone Modifications 2015 (part 1 of 2)
Set type: genes marked by a histone modification in a cell type, from ChIP-seq
Resource: http://genome.ucsc.edu/ENCODE/downloads.html

Genes (3109):
A4GALT, AACS, AARS2, AARSD1, AASDH, AATF, ABCA5, ABCA8, ABCB10, ABCB8, ABCC4, ABCC6P1, ABCD2, ABCG2, ABCG4, ABHD1, ABHD10, ABHD13, ABHD17B, ABHD2, ABHD4, ABI2, ABRAXAS1, ABTB1, ACACA,
ACAD11, ACADL, ACADM, ACADVL, ACBD6, ACE2, ACER3, ACHE, ACKR3, ACO1, ACOT12, ACOX3, ACP1, ACP2, ACSL1, ACSL6, ACSM3, ACSS3, ACTL8, ACTR1B, ACTR3, ACTR3C, ACVR1B, ACVR1C, ACY3,
ADAM19, ADAMTS16, ADAMTS6, ADCK2, ADGB, ADGRA2, ADGRD1, ADGRE5, ADGRF2P, ADK, ADO, ADSL, ADTRP, AEN, AFAP1L1, AFF1, AFG3L1P, AFMID, AGBL3, AGFG2, AGK, AGO3, AGPAT2, AGPS, AHR,
AIMP2, AK2, AK7, AKAP7, AKR7A2, ALAS1, ALG10, ALG14, ALG6, ALG8, ALG9, ALKBH1, ALKBH4, ALKBH6, ALPK1, ALX4, AMER2, AMPD2, AMZ2, AMZ2P1, ANAPC2, ANAPC4, ANKFY1, ANKRD13C, ANKRD13C-DT,
ANKRD16, ANKRD17, ANKRD26, ANKRD29, ANKRD31, ANKRD36BP2, ANKRD54, ANKRD63, ANKS4B, ANKS6, ANKZF1, ANLN, ANO10, ANO5, ANO6, ANO7, ANO9, ANTKMT, ANXA13, ANXA6, ANXA7, ANXA9, AP1B1, AP1G1, AP1S3,
AP2S1, AP3S1, AP4E1, AP5S1, APBB1, APBB3, API5, APIP, APLN, APOC1, APOL1, APOL6, APPL1, APPL2, APTX, AQR, ARAP1, ARAP2, ARCN1, AREL1, ARF3, ARFGAP1, ARFGEF1, ARFGEF2, ARFGEF3,
ARFIP2, ARG2, ARGLU1, ARHGAP10, ARHGAP17, ARHGAP22, ARHGAP24, ARHGAP29, ARHGEF11, ARHGEF37, ARHGEF39, ARID4B, ARIH1, ARIH2, ARL1, ARL13B, ARL15, ARL2BP, ARL4D, ARL6IP5, ARL8B, ARMC2, ARMC3, ARMCX3, ARMCX4,
ARMH3, ARMH4, ARNT2, ARPC1A, ARPC2, ARPC3, ARRB1, ARRB2, ARSA, ARSI, ARSK, ARSL, ASB3, ASCC3, ASH2L, ASPSCR1, ASTE1, ATF7, ATG12, ATG13, ATG4B, ATG4D, ATG7, ATM, ATOX1,
ATP10D, ATP12A, ATP13A4, ATP1B2, ATP5F1B, ATP5F1C, ATP5MC3, ATP5MF, ATP5MF-PTCD1, ATP5MG, ATP5MK, ATP6V0D2, ATP6V1D, ATP6V1F, ATP6V1G1, ATP6V1H, ATP9B, ATPSCKMT, ATR, ATRIP, ATRN, ATRNL1, ATXN1L, ATXN3, ATXN7,
ATXN7L2, ATXN7L3B, AUH, AURKA, AZIN2, B3GALNT2, B3GNT3, B3GNT4, B3GNT9, B4GALT4, BABAM2, BAG5, BANK1, BARD1, BATF2, BBC3, BBS12, BBS5, BBS7, BBS9, BCAR3, BCDIN3D, BCL2, BCL2L13, BCL2L14,
BCL6, BCO1, BCO2, BCRP2, BDNF-AS, BDP1, BEND6, BEX2, BEX3, BEX4, BHLHE22, BICDL3P, BICRA, BIRC5, BKGD, BLOC1S2, BLOC1S4, BLTP2, BLTP3A, BLZF1, BMP1, BMP2, BMP7, BMPR1A, BMPR2,
BMS1P4, BNIP3, BOLA1, BOLA3, BPHL, BPNT1, BRAF, BRAP, BRF2, BRINP1, BTBD1, BTBD10, BTD, BTG2, BTN2A3P, BTRC, BUB1B, BUB3, BUD13, C10orf88, C11orf40, C11ORF48, C11orf52, C11orf58, C11orf71,
C11orf91, C14orf93, C15orf40, C16orf89, C16orf95, C17orf75, C1GALT1, C1GALT1C1, C1orf226, C1QL4, C1R, C20orf96, C21orf91, C2CD2L, C2orf42, C2orf68, C2orf69, C3orf38, C3orf62, C4orf46, C4orf51, C5AR1, C5orf22, C5orf34, C6orf120,
C6orf89, C7orf25, C8orf82, C9orf43, C9orf50, C9orf78, CA8, CABCOCO1, CACNA1D, CACNA1G, CACNB1, CAGE1, CALD1, CALHM2, CALHM3, CAMK1, CAMK2N1, CAMKMT, CAMLG, CAP2, CAPG, CAPN10, CAPN6, CARD10, CARMIL1,
CARMIL3, CASP3, CAT, CAVIN3, CBFB, CBLB, CBR4, CBX5, CC2D1B, CC2D2A, CC2D2B, CCAR1, CCAR2, CCDC121, CCDC122, CCDC127, CCDC136, CCDC146, CCDC159, CCDC163, CCDC167, CCDC169, CCDC169-SOHLH2, CCDC171, CCDC28A,
CCDC28B, CCDC32, CCDC34, CCDC43, CCDC63, CCDC66, CCDC70, CCDC82, CCDC93, CCDC9B, CCER1, CCN4, CCNB1, CCNB1IP1, CCNF, CCNG2, CCNJL, CCNT1, CCNYL1, CCRL2, CCSER2, CCT2, CCT8, CD200, CD2AP,
CD302, CD80, CD83, CDAN1, CDC123, CDC25A, CDC25C, CDC42SE2, CDC6, CDCA5, CDCA7, CDH10, CDH15, CDH18, CDH19, CDH2, CDH23, CDH6, CDH9, CDHR1, CDHR4, CDK11A, CDK11B, CDK17, CDK2,
CDK20, CDK5RAP1, CDK7, CDKAL1, CDKL3, CDKN3, CDR2, CDYL2, CEACAM21, CEBPG, CEBPZ, CEMIP, CENPH, CENPL, CENPS, CENPS-CORT, CENPT, CENPU, CENPW, CEP120, CEP135, CEP164, CEP170B, CEP19, CEP290,
CEP295, CEP44, CEP55, CEP57L1, CEP70, CEP95, CERCAM, CERS5, CERS6, CES2, CES3, CFAP210, CFAP221, CFAP298, CFAP300, CFAP90, CFAP92, CFAP97, CFD, CFH, CFL2, CHAC2, CHAF1B, CHCHD1, CHCHD10,
CHCHD4, CHD2, CHD6, CHD8, CHGA, CHL1, CHRM2, CHRNA5, CHRNA9, CHRNB4, CHST12, CHST7, CIAO1, CIAO3, CIAPIN1, CIB1, CIB2, CIMAP1C, CIP2A, CIRSR, CISD3, CKAP2L, CKAP5, CKS1B, CLCN7,
CLDN1, CLDN12, CLINT1, CLIP2, CLK2, CLN6, CLOCK, CLPX, CLRN2, CLSPN, CLTA, CLTB, CLXN, CMPK2, CMTM6, CNDP2, CNIH1, CNKSR3, CNN2, CNNM3, CNOT6, CNOT7, CNR2, CNTFR, CNTLN,
CNTN4, CNTNAP1, CNTNAP2, COA3, COA4, COASY, COG2, COG3, COG4, COG6, COG8, COIL, COL6A2, COL8A2, COLGALT1, COMMD1, COMMD10, COMMD2, COMMD8, COMMD9, COPG2, COPS6, COPS7A, COQ2, COQ7,
COQ8B, COQ9, CORO1B, COX10, COX15, COX4I1, COX6C, COX7B, COX8A, COXFA4L3, CPA6, CPE, CPEB3, CPLANE1, CPLANE2, CPNE3, CPPED1, CPSF2, CPSF4, CPSF7, CPT2, CRACR2A, CRADD, CREG1, CRIP3,
CRLF2, CRLS1, CRPPA, CRYBA1, CRYBB2P1, CSAD, CSF2, CSGALNACT2, CSK, CSMD3, CSNK1A1, CSRNP3, CSRP1, CSTB, CSTF3, CT62, CTNNA1, CTNS, CTR9, CTSB, CTSF, CTSL, CTSZ, CTU2, CUL9,
CWC27, CXADR, CXCL3, CYB561, CYB561D1, CYB5D1, CYB5R2, CYB5R3, CYB5R4, CYB5R5, CYBC1, CYFIP1, CYLD, CYP2S1, CYP4F22, CYP4V2, CYTH2, CZIB, DAAM2, DAB2, DACH1, DACT2, DARS1, DAZAP2, DBF4B,
DBI, DBNL, DCAF10, DCAF11, DCAF12, DCAF8, DCDC1, DCHS2, DCK, DCLRE1C, DCP1A, DCP1B, DCTD, DCTN2, DCTPP1, DCUN1D1, DCUN1D5, DCXR, DDC, DDOST, DDX11, DDX20, DDX31, DDX41, DDX54,
DEAF1, DECR1, DEFB1, DEGS2, DEMA1, DENND1B, DENR, DEPDC1B, DEPDC4, DERL1, DESI1, DET1, DGAT1, DGCR2, DGCR8, DGKE, DGKG, DGKK, DHDDS, DHFR2, DHODH, DHRS7B, DHTKD1, DHX15, DHX33,
DHX34, DHX37, DHX38, DHX9, DIAPH3, DICER1-AS1, DIMT1, DIP2C-AS1, DIRAS2, DIS3L2, DISC1, DISP2, DISP3, DLG5, DLGAP5, DLL4, DMAC2, DMAC2L, DMRT1, DMRT3, DMTF1, DNA2, DNAAF10, DNAAF5, DNAH6,
DNAH7, DNAI4, DNAJC11, DNAJC17, DNAJC24, DNAJC30, DNAJC6, DNAJC8, DNAL1, DNMBP-AS1, DNMT3A, DOCK1, DOK1, DOP1B, DPAGT1, DPEP1, DPH2, DPH3, DPH5, DPH7, DPP8, DPY19L2, DPY19L3, DPY19L4, DPY30,
DR1, DRAM2, DRC1, DRC7, DROSHA, DSC3, DTX3L, DTYMK, DUS2, DUSP11, DUSP14, DUSP16, DUSP18, DUSP2, DUSP23, DUSP3, DYM, DYNC1I1, DYNC1LI1, DYNC2I2, DYNC2LI1, DYNLRB1, DYNLT3, DYRK2, E2F2,
E2F5, EAF1, EAF2, EBP, EDRF1, EEF1E1, EEF1E1-BLOC1S5, EFCAB12, EFCAB6, EFCAB7, EFCC1, EFHC2, EFNA3, EFNA4, EFNB3, EFR3A, EHD3, EHD4, EID1, EID2, EIF2A, EIF2AK2, EIF2AK3, EIF2B4, EIF2S3,
EIF3G, EIF3I, EIF3L, EIF3M, EIF4EBP2, EIF4G3, ELAC1, ELAPOR2, ELAVL2, ELMO2, ELMOD2, ELOA, ELP5, EMC1, EMC10, EMC8, EMC9, EME1, EME2, EMG1, EMID1, EMILIN2, EMSY, EMX1, EN2,
ENDOD1, ENDOG, ENDOV, ENPEP, ENPP4, ENTPD3, ENTPD4, EOLA1, EOLA2, EP400, EPB41L5, EPHA7, EPHB1, EPM2AIP1, EPRS1, EPSTI1, ERAP1, ERBB2, ERCC2, ERCC6L, ERCC6L2, ERG28, ERICH1, ERLIN1, ERLIN2,
ERMAP, ERN1, ERP29, ERV3-1, ESD, ESM1, ESPL1, ESR2, ESS2, ESYT3, ETFRF1, EVA1B, EVA1C, EXD1, EXD3, EXOC4, EXOC5, EXOC7, EXOSC1, EXOSC3, EXOSC4, EXT2, EZH2, F2R, F2RL2,
F5, FADD, FADS2, FADS3, FADS6, FAHD2A, FAM110C, FAM114A1, FAM117A, FAM120C, FAM124A, FAM133B, FAM13B, FAM162B, FAM163A, FAM174B, FAM185A, FAM186A, FAM218A, FAM219A, FAM43B, FAM76A, FANCD2, FANCG, FANCI,
FASTK, FASTKD2, FASTKD3, FASTKD4, FASTKD5, FBLN5, FBLN7, FBXL13, FBXL6, FBXL9P, FBXO10, FBXO2, FBXO22, FBXO24, FBXO25, FBXO28, FBXO32, FBXO4, FBXO41, FBXO48, FBXW11, FBXW2, FBXW8, FBXW9, FCF1,
FCHSD1, FEM1C, FER1L5, FERMT2, FFAR2, FGF14-IT1, FGF19, FGFR2, FGFR4, FH, FIBIN, FICD, FILIP1, FKBP1A, FKBP1A-SDCBP2, FLJ30679, FLJ37035, FLJ44511, FLVCR1, FLVCR1-DT, FMNL3, FMO5, FN3K, FNBP1L, FNTA,
FOXD3, FOXJ2, FOXM1, FOXRED1, FOXRED2, FRG1, FRMD8, FRS2, FSD1L, FUBP1, FUCA1, FXR2, FXYD5, FYCO1, FZD1, FZD9, G6PC3, GABARAPL2, GABRB3, GABRE, GABRQ, GABRR3, GADD45GIP1, GAK, GALM,
GALNT11, GALNT12, GALT, GAR1, GARIN2, GAS2, GAS2L1, GASK1A, GATA4, GATB, GATC, GATD3, GBA1, GBA1LP, GBA2, GBP1, GCA, GCOM1, GDAP2, GDF3, GDI2, GEMIN4, GEMIN6, GEN1, GFER,
GFOD2, GGA2, GGACT, GGCX, GGNBP1, GGT7, GHR, GINS1, GINS4, GLA, GLB1, GLB1L, GLE1, GLIDR, GLIPR2, GLOD4, GLRA3, GLRX3, GLS2, GLT6D1, GLT8D2, GLUD2, GMDS, GNAI3, GNAO1,
GNAS, GNB2, GNG8, GNL2, GNPDA1, GNPDA2, GNPTAB, GOLGA8B, GOLGB1, GORASP1, GOSR2, GPAA1, GPALPP1, GPAT4, GPATCH11, GPATCH3, GPATCH8, GPN2, GPN3, GPR3, GPR63, GPRIN1, GPRIN3, GPX3, GRB2,
GRHL1, GRINA, GRK4, GRM3, GRPEL2, GRWD1, GSC, GSPT1, GSPT2, GSS, GSTCD, GSTK1, GSTM4, GTF2H1, GTF3C4, GTF3C5, GTSE1, GUCY2C, GUF1, GUK1, GUSBP5, GYS1, H1-10, H1-10-AS1, H2BC15,
H2BP1, H4C13, HACD1, HACD3, HACD4, HACE1, HACL2, HAPLN2, HARS1, HARS2, HAS2, HAS3, HASPIN, HAUS3, HAUS5, HAUS6, HAUS7, HAX1, HCFC2, HDHD2, HEATR5A, HELQ, HERC1, HERC3, HES2,
HEXA, HEXA-AS1, HEYL, HHEX, HIGD2A, HIKESHI, HIPK1, HIPK3, HIRIP3, HM13, HMGB1, HMGCL, HMGXB3, HMOX1, HMX2, HNF4A, HNRNPH2, HNRNPLL, HOGA1, HOMEZ, HOOK1, HOXA13, HOXB13, HOXC10, HPD,
HPDL, HPF1, HPS3, HPS4, HPS5, HPSE, HS2ST1, HSBP1, HSD17B6, HSD17B7P2, HSF2, HSPA12A, HSPA1L, HSPA6, HSPA9, HTR3E, HTR6, HTT-AS, HYAL3, HYCC2, HYKK, IARS2, ICE2, IDE, IDH3A,
IDI1, IDO1, IDO2, IDS, IDUA, IFI16, IFI27L1, IFIH1, IFITM3, IFNGR1, IFNL1, IFT122, IFT25, IFT46, IFT70A, IGF2R, IGSF3, IK, IKZF1, IKZF3, IKZF5, IL11RA, IL12A, IL12RB2, IL17D,
IL17RA, IL17RC, IL1RAPL1, IL2RG, ILDR1, ILK, IMMP2L, IMMT, IMP3, IMPA1, IMPDH2, ING2, INGX, INPP4A, INPP5B, INPP5J, INSM2, INSYN2A, INTS12, INTS13, INTS7, INTU, INVS, IPCEF1, IPO11,
IPO5, IQCB1, IQCC, IQCE, IQGAP1, IRAG1-AS1, IRAK1, IRAK3, IRF1, IRGQ, IRS4, ISOC1, ITGA10, ITGAV, ITGB4, ITM2C, ITPA, ITPKB, ITPR1, ITSN2, IVD, JAM2, JKAMP, JMJD4, KANK1,
KASH5, KAT2A, KAT8, KBTBD4, KBTBD8, KCNA7, KCND2, KCNG1, KCNH1, KCNH4, KCNJ6, KCNJ8, KCNK2, KCNK5, KCNMB1, KCNMB4, KCNT1, KCNT2, KCNV1, KCTD11, KCTD14, KCTD18, KCTD19, KCTD2, KCTD21,
KCTD5, KDELR2, KDM1B, KDM5C, KHDRBS3, KIAA0319L, KIAA1328, KIF12, KIF13B, KIF18B, KIF1C, KIF22, KIF2C, KIF3B, KIF6, KIF7, KIFAP3, KIRREL1, KIZ, KLC4, KLF3, KLF3-AS1, KLHDC1, KLHDC4, KLHDC9,
KLHL2, KLHL25, KLHL42, KLHL8, KMT5A, KREMEN2, KRT18, KRT25, KTI12, KYAT3, L3HYPDH, L3MBTL4, LACTB2, LAMC3, LAMTOR1, LAMTOR3, LAP3, LAPTM4A, LARP4, LARS1, LARS2, LAS1L, LBX1, LCA5, LCMT2,
LCORL, LDAF1, LDHC, LDHD, LDOC1, LEMD3, LENG8, LEPROTL1, LETM1, LETMD1, LGALS3, LGI3, LGMN, LGR5, LHCGR, LIG4, LIMA1, LIN7B, LINC00115, LINC00265, LINC00313, LINC00469, LINC00479, LINC00488, LINC00518,
LINC01546, LINC01547, LINC01558, LINC01588, LINC02872, LINC02915, LINGO1, LINGO2, LIPT1, LMAN2, LMAN2L, LNPK, LOC100127983, LOC100130093, LOC100130238, LOC100130522, LOC100130691, LOC100130700, LOC100130950, LOC100131434, LOC100132273, LOC100190938, LOC100233209, LOC100287015, LOC100288069,
LOC100288842, LOC100288974, LOC100289361, LOC100289650, LOC100294362, LOC100302401, LOC100499227, LOC100505549, LOC100505648, LOC100505687, LOC100505783, LOC100506207, LOC100506368, LOC100506474, LOC100506660, LOC100506844, LOC100506866, LOC100506930, LOC100506994, LOC100507127, LOC100507240, LOC100507266, LOC100507634, LOC143666, LOC147804,
LOC150776, LOC152225, LOC253039, LOC257358, LOC283050, LOC283481, LOC283683, LOC283922, LOC284023, LOC284379, LOC284385, LOC284408, LOC284648, LOC285540, LOC285629, LOC286002, LOC340037, LOC374443, LOC375190, LOC387647, LOC387895, LOC388553, LOC389705, LOC400752, LOC401588,
LOC439949, LOC440288, LOC441461, LOC442421, LOC494558, LOC641298, LOC643037, LOC643733, LOC644714, LOC645166, LOC645212, LOC647323, LOC648691, LOC652276, LOC727710, LOC728012, LOC728066, LOC728558, LOC728819, LOC729234, LOC729852, LOC80054, LOC84931, LOC91149, LOC91450,
LOC96610, LONP2, LPAR5, LPCAT4, LRAT, LRBA, LRIF1, LRIG2, LRP12, LRRC20, LRRC23, LRRC40, LRRC46, LRRC4B, LRRC8B, LRRFIP2, LRRIQ3, LRRK1, LRRN2, LRRTM1, LRRTM3, LSM1, LSM6, LTAP1, LTBP1,
LTBP2, LTBR, LTV1, LUC7L3, LUZP2, LY6S-AS1, LY75, LY75-CD302, LYAR, LYPD4, LYPD5, LYPD6, LYRM2, LYRM9, LYSET, LYSMD1, LYSMD3, LZTR1, MACF1, MACROD1, MAD1L1, MAGEE1, MAGEE2, MAGEF1, MAGEH1,
MAGI1, MAGI2-AS3, MAN1B1, MAN2B2, MAN2C1, MANBA, MANEA, MANSC4, MAP2K4, MAP3K11, MAP3K13, MAP3K3, MAP3K4, MAP3K5, MAP4K4, MAP4K5, MAP7, MAPK1, MAPK11, MAPK1IP1L, MARCHF4, MARCHF6, MARS1, MARS2, MAT1A,
MATN3, MBOAT2, MBOAT4, MC4R, MCAT, MCCC2, MCEE, MCF2L, MCM5, MCMDC2, MCTP1, MDH1B, MDK, MDM2, ME2, MECR, MED12, MED17, MED24, MED27, MED31, MED8, MEDAG, MEF2A, MEGF6,
MEGF8, MEOX1, MEPCE, MERTK, MEST, MESTIT1, METTL18, METTL22, METTL2A, METTL2B, METTL3, METTL5, METTL6, MFAP1, MFSD1, MGAT4C, MGC14436, MGC45800, MGRN1, MIA3, MICAL2, MICOS13, MICU2, MICU3, MIEF1,
MIER1, MIER3, MIF, MIGA1, MIIP, MILR1, MIMS1, MIMS2, MINDY4, MIOS, MIPEP, MIPOL1, MIR1323, MIR155, MIR3148, MIR3152, MIR3613, MIR3621, MIR3648-1, MIR3665, MIR371A, MIR4442, MIR4664, MIR4707, MIR4733

Set: H2AFZ A549 hg19
